Set: Tachycardia, Supraventricular
Species: Homo sapiens
Database: Harmonizome dataset CTD Gene-Disease Associations
Link: http://ctdbase.org/detail.go?type=disease&acc=MESH:D013617
Set type: disease
Association: gene-disease associations by manual literature curation
Measurement: association by literature curation

Genes (269):
CASP3 KCNH2 MAPK1 TNF FOS MAPK3 IL6 CYP3A4 ADRB1 REN SLC22A1 CAT ABCB1 BAX BCL2 NUPR1 GSTP1 ASNS SLC22A2 AKT1 VEGFA PRL CYP2D6 SLC22A3 SLC2A3
NOS2 RELA NPPA IL1B CYP1A2 GFAP TP53 CYP2C9 EGR1 FAS TAC1 NFKB1 ASAH1 ADRB2 SOD1 IL10 JUN OXT SOD2 NFKBIA BCL2L1 DEPP1 CASP9 DRD2 BDNF
PTGS2 INS TAGLN CYP1A1 TGFB1 EDN1 MYC HCN4 CASP7 CDKN1A FNDC4 HMOX1 INHBE CCND1 CXCL8 PARP1 WIPI1 CRH NGF SLC22A5 GDPD3 DRD1 SLC22A4 ABCC1 POMC
GJA1 FGF2 ALDH1A1 TH NR3C1 NOS3 EGFR GAL ATP2A2 PLA2G4A PKM PENK CASP8 CALCA GOT2 FABP1 IFNG CREB1 CCND3 ABCC3 NPY CCL2 DDIT3 LSS CHEK1
HMGCS1 AGT BIRC5 CDKN1B CASP4 GNAS FOSB AP1S1 HSPA5 MMP9 NR0B2 MAPK8 ABCC4 CYCS IL12B MAPK14 TNFAIP3 STMN1 ITGB1 ARC STAT3 ADRB3 MAP2K1 HPN NPPB
BCL2L11 RRM2 CAMK2A MPO UCHL1 IGF1 CLU FASLG TGFB2 ADRA1B MAOA ARRB2 IL4 SERPINA3 ABCG2 BID ABCC2 HSP90AA1 TNNI3 GSTM1 TXNRD1 CYP2C8 AVP ADORA1 ATF3
HIF1A COMT CASP2 IL1A RGS2 GABRA1 FKBP1B PRKCE CDK1 HTR1A MYL9 ICAM1 GRIA1 PLCB1 SCD CYP2E1 GSK3B TOP2A EIF4B CTNNB1 CYP2C19 AKT2 CYP3A5 ST13 GDNF
LDHB SCN5A XIAP HTR2C EIF4EBP1 MSH2 CDK5 GAP43 DUSP1 CACNA1C SGK1 GSR MYH7 PPARG E2F1 TNFSF10 PHYH COL1A1 MGMT VCAM1 RYR2 CREM DDIT4 CTSD CITED2
SQSTM1 NRP1 MSMO1 TRAF1 PRKCD BAG1 HTR3A MBP CASP12 NR4A1 IL2 NR1I2 PPP2CA HOMER1 HSPD1 PRDX2 EGR2 GPX1 CIDEB PRKCA TNFRSF1A NFE2L2 CALR BNIP3 CDKN2A
HSPA8 LEP JUNB NES PPP3CA GAPDH SPP1 APAF1 G6PD CDC14B EIF5 ACHE FANCC UBC VWF MAP2K2 EFNA1 GADD45A CFLAR FBXO32 DNMT1 PDE4A MAP2 CCNB2 ANXA1
SYN2 UCP1 ODC1 PPP1R15A EIF4E INSIG1 HSPA1B BAK1 CDC25A FOSL2 TFAP2C ADCY5 CDH1 LPL HSPB1 HPCAL1 F3 ARF1 IL12A
